Transcription factor: FOXK1 (forkhead box K1)
Species: Homo sapiens
Database: ChEA3 tissue library, breast
Content: genes co-expressed with the factor in samples of this tissue

Co-expressed genes (300):
EP400, MLXIP, GOLGA3, HCFC1, MDN1, KMT2D, ANKRD30BL, TCF20, SH3BP2, RP11-775J23.2, AC093826.1, DOT1L, HERC2, RP5-979D14.1, URB1, NOL9, RREB1, TTYH3, FLRT1, TRRAP, SETD1B, SLCO5A1, IRGQ, NCOR2, RPEP2,
WNK2, SFT2D2, UBR4, GATAD2A, AGO3, AGO1, PRRC2A, HECTD4, SZT2, LIMK1, AGO2, PCNX3, POU2AF3, ATXN3, TOR1AIP2, LPIN1, FZD9, ZNF562, PPARGC1B, AP5B1, ZNF33BP1, HDAC4, CFLAR, SPDYE16, JRK,
NHSL1, BRD4, RP11-73B2.3, TRIM56, VPS53, REV3L, FOXC1, ZC3H7B, MICAL3, SPDYE1, CREBBP, ARID1B, XPNPEP3, ZNF264, LIMD1, NF2, RNF216, NEFH, RP3-382I10.2, SPTBN2, TNRC18, AC007000.10, SMG1, SAMD4B, PROSER3,
LPP, WASH5P, MUC16, GATD1, ZNF8, ZC3H4, PDXK, LRIG2, SRCAP, TET3, KMT2A, NUTM2D, MAPRE1P3, DIP2C-AS1, AAK1, RP11-532F6.2, GBX1, RTN4RL2, ANKLE2, PRRC2B, BP-2171C21.5, RP11-435I10.5, L3MBTL4, STAG3L3, PRR14L,
CTD-2342N23.2, HSFY1P1, TAPBP, ACSF3, PI4KAP2, ERC1, CSPG4P12, FTLP13, CLDN20, AC010970.2, ZNF70, OPRK1, TRAPPC12, MTCL1, OPA3, CDY12P, CDY13P, CDY14P, CDY23P, MACF1, WTIP, EEF1B2P7, MECP2, ZNF469, ATXN2,
ILF2P1, ZNF445, SLC35E3, SSH1, FBXL18, CT476828.15, CT476828.7, CT476828.8, RGPD5, ARL5AP1, HMGB3P4, LRRK1, RP11-712B9.6, KIAA1549, INTS1, RP11-280O24.3, CASKP1, QTRT1P1, ATN1, KRTAP13-6P, RP11-19J3.5, PRRC2C, AC079753.4, AC016694.2, CRTC3,
OR5F1, POU2F1, YEATS2, KRR1P1, ZNF621, MTND1P1, AC069213.4, MSH5, ACOT11, MDM4, GM2AP2, PHACTR4, NPLOC4, POLR2J3, RP11-63K6.1, NOPCHAP1, RP11-566H16.1, OFD1P8Y, RP3-522J7.5, SUPT16HP1, TFAP4, CHST12, NPIPB4, GABPB2, KRTAP19-11P,
HUWE1, CDY5P, CDY9P, UGT2B29P, RP11-738O11.12, RP11-20B24.3, ELOCP35, CTB-152G17.5, ART2P, FARP1, RP11-140K17.2, CLEC7A, AC007967.3, SSX14P, AC000111.4, TSPY14P, OR5AS1, RP11-958N24.1, KRTAP15-1, SPEN, FCF1P10, AC004386.3, POMK, CTB-20D2.1, RP11-747H12.3,
RP11-229C3.4, POM121, LSM1P1, RP11-288D15.1, TULP4, RP11-457D20.1, RP11-686G8.1, RP11-20E23.1, AC140725.7, RP11-253M7.3, ZNF506, RBM33, CTD-2210A23.1, KMT2B, LLNLF-176F2.1, CTD-3187F8.7, PHC3, GTF3AP2, PGPEP1, GPR157, GK5, AC011225.1, RP1-81D8.6, RP11-43A1.1, CTD-2540L5.9,
CDKL5, HNRNPA1P68, WNK1, TIGD1, RP11-206L10.2, ZBTB20, SKI, NCSTNP1, PHACTR2P1, MTCO2P15, CTC-311G1.1, NT5DC3, RP11-1072C15.7, RP11-395B20.2, TRIO, NFIB, TMEM120B, RP4-800M22.2, ACVR2B, RP11-98H4.1, FLCN, ZNF891, RPP40P2, CTC-280C13.1, MGA,
FBXL14, OFD1P3Y, LLNLF-173C4.1, PCDHGB3, ERVW-1, RAI1, MEX3D, RP11-801G16.2, MPV17L, CACNA1A, CNKSR3, EP400P1, MYO9B, SBF2, RP11-561N12.8, NAV2, CYB5R5, MYO9A, MEX3A, SPDYE15, AC092578.1, RP11-747E23.1, FBRSL1, ELMOD1, RPTOR,
IGHV7-34-1, RPL31P9, TEX15, SRMP2, SMAD2, RP11-432M8.19, FAM53B, CICP14, ZNF462, ATG2A, AK3P5, TNRC6B, PPRC1, ZNF609, ERVFRD-1, SPDYE6, USP31, STAG3, MTATP6P11, SHPRH, SLC16A10, RP11-255M6.1, KIAA1958, HLA-DQA1, POLR1HASP
